GO term: xenobiotic metabolic process
Species: Bos taurus
Database: Gene Ontology annotations
Description: The chemical reactions and pathways involving a xenobiotic compound, a compound foreign to the organism exposed to it. It may be synthesized by another organism (like ampicilin) or it can be a synthetic chemical.
Identifier: GO:0006805
Synonyms: xenobiotic metabolism
Parent terms: is a metabolic process; part of cellular response to xenobiotic stimulus
Child terms with annotated genes: xenobiotic catabolic process (15)
Aspect: biological process
Evidence codes: IBA biological aspect of ancestor; IEA electronic annotation; ISS sequence or structural similarity

Genes annotated directly (6):
- CYP2W1 (cytochrome P450 family 2 subfamily W member 1): involved in, IBA; IEA
- CYP26B1 (cytochrome P450 family 26 subfamily B member 1): involved in, ISS; IEA
- CBR1 (carbonyl reductase 1): involved in, ISS
- AOX1 (aldehyde oxidase 1): involved in, IEA; ISS
- AIP (aryl hydrocarbon receptor interacting protein): involved in, ISS
- FMO2 (flavin containing dimethylaniline monoxygenase 2): involved in, IBA; IEA

Genes annotated directly: involved in, IBA (14):
- CYP2B39 (cytochrome P450 family 2 subfamily B member 39)
- CYP2B6 (cytochrome P450 family 2 subfamily B member 6)
- CYP2D6 (cytochrome P450 family 2 subfamily D member 6)
- CYP2E1 (cytochrome P450 family 2 subfamily E member 1)
- CYP2F1 (cytochrome P450 family 2 subfamily F member 1)
- CYP2J30 (cytochrome P450 family 2 subfamily J member 30)
- CYP2U1 (cytochrome P450 family 2 subfamily U member 1)
- E1B8U6
- FMO4 (flavin containing dimethylaniline monoxygenase 4)
- GSTA1 (glutathione S-transferase alpha 1)
- GSTA2 (glutathione S-transferase alpha 2)
- GSTA4 (glutathione S-transferase alpha 4)
- GSTA5 (glutathione S-transferase alpha 5)
- LOC521656 (cytochrome P450, family 2, subfamily J)

Genes annotated directly: involved in, IEA (18):
ABHD10, CYP4B1, TPMT, GSTO2, CYP1A1, AHRR, S100A12, CYP1B1, CYP1A2, CYP46A1, AHR, AADAC, NR1I2, RBBP9, SULT1C3, VKORC1, ABCB11, CYP26A1

Further genes annotated to more specific terms (11):
LOC783879 CYP2C87 CRYZ DPYD UPP2 LOC100295687 CYP2C88 CYP2C281 CYP2C282 CYP2C23 PRKCE
